Gene list: PMC7444390-Supplementary Data4.xlsx-Down Pathway Gene-symbol
Species: Homo sapiens
Database: Enrichr library Rummagene signatures
Study: PMC7444390
Set type: gene sets mined from supplementary tables of open-access papers
Resource: https://rummagene.com/

Labelled down (189):
AASS, ADH1A, ADH1B, ADH1C, ALCAM, ALG13, ANGPT1, ANGPT2, ARHGAP5, ARHGEF6, ATF6, ATP1B3, ATP6V1D, B3GALT2, BCL2A1, BHLHE40, BIRC2, BTG2, CACNA2D1, CACNB4, CAPZA1, CCNH, CD46, CEL, CH25H,
CHMP1B, CIRSR, CLEC7A, CLOCK, COL10A1, CTH, CXCL1, CXCL2, CXCL3, DCLRE1C, DDIT3, DIS3, DOCK4, DYNC2H1, EDNRA, EGR1, EGR2, EGR3, EIF1AX, EIF1AY, EIF2AK2, EIF2S3, EIF2S3B, EML4, ENPEP,
ETNK1, FAR1, FAS, FBXO32, FCGR3A, FCGR3B, FGF1, FGF7, FOS, FOSB, FYB1, GADD45B, GALNT1, GLRB, GPCPD1, H3-3A, H3-5, HACD4, HES1, HLA-DQA1, HLA-DQA2, HLA-DRB1, HLA-DRB3, HLA-DRB4, HLA-DRB5,
HNRNPU, HSPA1B, ICAM1, ID3, ID4, IFIH1, IFIT1, IFIT1B, IL1B, IL6, ITGA1, ITGB8, IVNS1ABP, JMJD1C, JUNB, KCNJ15, LRRK2, MARCKS, MBOAT2, MCM2, MEN1, MGAT4C, MTREX, NAIP, NAMPT,
NDUFB2, NFKBIZ, NMRK1, NOP58, NR4A1, NR4A2, NR4A3, NRXN1, ORC2, PANK2, PCF11, PDE10A, PDE1A, PDE3A, PDGFRA, PGAP1, PGM2, PIGK, PIK3CA, PLA2R1, PLAUR, PLK2, POLK, PPIP5K2, PPM1A,
PRKAA2, PTCH1, PTGER3, PTGS2, RANBP2, RAPGEF5, RASA2, RB1CC1, RDX, REL, RFC1, RGS2, RIGI, RPE, RPEL1, RSAD2, RSL24D1, SAT1, SCN7A, SELE, SESN3, SGK1, SHC4, SIK1, SKIL,
SLC33A1, SLC38A2, SMN1, SMN2, SOCS3, SP100, SRSF1, ST6GALNAC5, TAS2R13, TAS2R14, TAS2R19, TAS2R20, TAS2R30, TAS2R31, TAS2R33, TAS2R36, TAS2R43, TAS2R45, TAS2R46, TAS2R50, TFPI, TFRC, THBS1, THOC1, TLR3,
TNFAIP3, TNFSF13B, TOB1, TRPM7, TTN, TUSC3, U2SURP, UAP1, UBE2W, UGCG, VAMP4, WDR75, ZFP36, ZFYVE16
